# GO0045740 positive regulation of dna replication

Organism: Mus musculus
Source: miEAA, miRWalk GO mature

microRNAs (33):
mmu-let-7b-5p, mmu-miR-122-5p, mmu-miR-124-3p, mmu-miR-133a-3p, mmu-miR-136-5p, mmu-miR-142a-3p, mmu-miR-149-5p, mmu-miR-150-5p, mmu-miR-15a-5p, mmu-miR-16-5p, mmu-miR-181a-5p, mmu-miR-1a-3p, mmu-miR-219a-5p, mmu-miR-223-3p, mmu-miR-24-3p, mmu-miR-26a-5p, mmu-miR-297a-5p, mmu-miR-29b-3p, mmu-miR-301b-3p, mmu-miR-30a-5p, mmu-miR-30e-5p, mmu-miR-31-5p, mmu-miR-324-3p, mmu-miR-340-5p, mmu-miR-34b-5p,
mmu-miR-34c-5p, mmu-miR-362-5p, mmu-miR-425-5p, mmu-miR-449a-5p, mmu-miR-758-3p, mmu-miR-7b-5p, mmu-miR-9-5p, mmu-miR-92a-3p
